GO term: cupric reductase (NADH) activity
Species: Canis lupus familiaris
Database: Gene Ontology annotations
Description: Catalysis of the reaction: 2 Cu2+ + NADH = 2 Cu+ + H+ + NAD+.
Identifier: GO:0008823
Parent terms: is a oxidoreductase activity, acting on metal ions, NAD or NADP as acceptor
Aspect: molecular function
Evidence codes: IBA biological aspect of ancestor; IEA electronic annotation

Genes annotated directly (3):
- LOC119876970 (STEAP4 metalloreductase): enables, IBA; IEA
- STEAP2 (STEAP2 metalloreductase): enables, IBA; IEA
- STEAP3 (STEAP3 metalloreductase): enables, IEA
